Organism: Homo sapiens
Source: miEAA, miRWalk GO mature

microRNAs (6):
hsa-miR-181a-5p, hsa-miR-124-3p, hsa-miR-186-5p, hsa-miR-335-5p, hsa-miR-16-5p, hsa-miR-1-3p

microRNA set: GO0048012 hepatocyte growth factor receptor signaling pathway
